CASZ1 (castor zinc finger 1)
Homo sapiens, ChEA3 tissue library, breast

Content: genes co-expressed with the factor in samples of this tissue

Co-expressed genes (300):
PLA2G6, CAMSAP3, ZBTB7B, PICK1, PKD1, TMC4, PLXNB1, CNKSR1, NUMA1, LMTK3, KATNIP, BBS1, CLUHP3, FAAH, TMEM8B, MGRN1, AP1G2, PIGQ, NHSL3, NISCH, PLXNB2, TSC2, PNPLA7, KDM4B, ARHGEF10L,
RERE, KMT2B, PLEKHA6, PLEKHH3, TNRC18, SRRM2, GGA1, MAPK8IP3, NBEAL2, RGL2, SIDT2, EPS8L1, ARVCF, RP11-1212A22.4, CACTIN, CSAD, KIAA0319L, AC093838.4, INTS3, SPPL2B, NPIPA1, TSPOAP1, AC005077.14, SGSM2, ROGDI,
TRIM3, TRPM4, MZF1, TP53I11, ZMIZ2, TNK2, PRR12, CABIN1, IRX3, DMPK, ZBTB48, ARHGAP8, D2HGDH, WDR6, IRX5, ARHGEF16, CELSR1, TOM1L2, SLC35E2B, HID1, AC138969.4, CDC42BPG, LRCH4, FO538757.1, HSF4,
NFIC, RHBDF1, CXXC1, BCAM, LTBP3, INTS1, MIB2, CDAN1, HOOK2, GAK, MAU2, RNF31, JMJD7-PLA2G4B, TFAP2A, APBB3, RGL3, TUBGCP6, CCDC154, CRACR2B, MBD6, CEP170B, CACFD1, CC2D1A, TBC1D17, DUSP8,
PPP1R37, SYNGAP1, TMEM259, IFT140, WASH2P, FCSK, MED25, TAF1C, PKD1P6, PKD1P1, ZNF710, MNMIP1, EFHD1, SOX13, R3HDM2, MYO15B, STK36, WBP1, SLC25A29, PAK4, FBRS, RREB1, ECHDC2, ARHGEF17, RUFY3,
TNRC6C, SLC12A7, AKAP17A, RHOT2, BICDL2, FBXW4, ATN1, CAMTA2, LMF1, TMEM150A, C1orf159, THNSL2, CLASRP, PROM2, RUSF1, CCNL2, SGSH, PTOV1, ANAPC2, PRR36, TNFRSF14, DXO, DUSP8P1, PILRB, LENG8,
LRRC56, ZNF213, ACAP3, SIX5, ENGASE, RABEP2, KIAA1217, LMX1B, PLEKHM1P1, WDR90, CBFA2T2, SHC2, ZNF316, TMEM25, HDAC6, ARHGAP33, FBRSL1, AGRN, RHPN1, TLE3, PHKA2, GTF2IRD2B, ZNF862, SPINT1, TECPR1,
AGAP5, RALGDS, CTDP1, SGSM3, HIP1R, AUTS2, CLCN7, SMARCC2, NPDC1, FHIP2B, CRIP2, CIC, FBXO46, TMEM94, CISH, CCDC9, SNRNP70, WASH7P, NCOR2, CERS4, SLC22A17, IDUA, CCDC40, NEIL1, MAST2,
ZNF444, MROH1, TJP3, ZNF628, WDR24, ELAPOR1, GOLGB1, DDR1, AKAP8L, NRBP2, LZTR1, PTPRF, RFX1, BICRA, CCDC57, RP11-1212A22.1, CICP14, CPLX1, MLLT6, P4HTM, ZBTB17, LAMA5, ZNF865, ANO8, OR2A7,
NEURL4, SBNO2, RAI1, BHLHE40, CDK10, ADGRL1, ATP13A2, PIP5K1C, PRSS22, PRSS8, TTLL3, SCAMP4, HEXD, BRF1, MAN2C1, WASH6P, SYMPK, ARHGAP32, JUP, MEGF6, SMPD4, ATP13A1, PSD4, CHKB-CPT1B, ARFGAP1,
IFT172, PPP6R2, ZNF497, TMEM175, ATG2A, STAT6, RBM5, MCF2L, WASH3P, CSNK1D, TIAM1, MAN2A2, ZSCAN18, KRABD3, EHMT2, CROCC, ARSA, FAAP100, FBXO44, ASAP3, MATCAP1, CRELD1, NOXA1, PIDD1, VWA1,
SH3GLB2, LRIG1, RFNG, KIF12, GAA, ZNF692, TELO2, CUL9, BTBD2, DTX3, EFS, ANO1, ACIN1, IKBKB, MARK2, SLC44A4, HMG20B, OBSL1, IGSF9, SLC27A1, RP11-274B21.3, ZC3H3, AHDC1, ESPN, POLM
